somitogenesis (GO:0001756)
Mus musculus, miEAA, GO Annotations indirect mature

microRNAs (135):
- mmu-let-7b-5p
- mmu-miR-10a-5p
- mmu-miR-10b-5p
- mmu-miR-1187
- mmu-miR-1192
- mmu-miR-1195
- mmu-miR-1198-5p
- mmu-miR-122-5p
- mmu-miR-124-3p
- mmu-miR-124-5p
- mmu-miR-129-5p
- mmu-miR-129b-5p
- mmu-miR-132-3p
- mmu-miR-133a-5p
- mmu-miR-136-5p
- mmu-miR-138-5p
- mmu-miR-139-5p
- mmu-miR-140-5p
- mmu-miR-141-3p
- mmu-miR-146a-5p
- mmu-miR-149-5p
- mmu-miR-15a-5p
- mmu-miR-16-5p
- mmu-miR-17-5p
- mmu-miR-181a-5p
- mmu-miR-183-5p
- mmu-miR-1892
- mmu-miR-192-5p
- mmu-miR-1929-5p
- mmu-miR-1958
- mmu-miR-1970
- mmu-miR-19a-3p
- mmu-miR-19b-3p
- mmu-miR-1b-3p
- mmu-miR-1b-5p
- mmu-miR-200a-3p
- mmu-miR-200b-3p
- mmu-miR-200c-3p
- mmu-miR-20a-5p
- mmu-miR-212-3p
- mmu-miR-215-5p
- mmu-miR-223-3p
- mmu-miR-23b-3p
- mmu-miR-23b-5p
- mmu-miR-24-3p
- mmu-miR-26a-5p
- mmu-miR-26b-5p
- mmu-miR-27a-3p
- mmu-miR-27b-3p
- mmu-miR-290a-5p
- mmu-miR-292a-5p
- mmu-miR-297a-5p
- mmu-miR-297b-3p
- mmu-miR-297b-5p
- mmu-miR-297c-5p
- mmu-miR-301b-3p
- mmu-miR-3059-5p
- mmu-miR-3062-5p
- mmu-miR-3065-5p
- mmu-miR-3076-5p
- mmu-miR-3082-5p
- mmu-miR-3089-5p
- mmu-miR-30e-5p
- mmu-miR-3100-3p
- mmu-miR-324-3p
- mmu-miR-329-3p
- mmu-miR-335-3p
- mmu-miR-338-5p
- mmu-miR-339-5p
- mmu-miR-342-3p
- mmu-miR-344d-3p
- mmu-miR-344e-3p
- mmu-miR-3473c
- mmu-miR-34a-3p
- mmu-miR-34a-5p
- mmu-miR-34b-5p
- mmu-miR-34c-5p
- mmu-miR-362-3p
- mmu-miR-362-5p
- mmu-miR-363-5p
- mmu-miR-374b-5p
- mmu-miR-377-3p
- mmu-miR-381-3p
- mmu-miR-410-3p
- mmu-miR-429-3p
- mmu-miR-449a-5p
- mmu-miR-466a-3p
- mmu-miR-466a-5p
- mmu-miR-466b-3p
- mmu-miR-466c-3p
- mmu-miR-466d-3p
- mmu-miR-466d-5p
- mmu-miR-466e-3p
- mmu-miR-466e-5p
- mmu-miR-466f-3p
- mmu-miR-466f-5p
- mmu-miR-466i-3p
- mmu-miR-466i-5p
- mmu-miR-466k
- mmu-miR-466l-5p
- mmu-miR-466m-3p
- mmu-miR-466n-3p
- mmu-miR-466o-3p
- mmu-miR-466p-3p
- mmu-miR-466p-5p
- mmu-miR-466q
- mmu-miR-467f
- mmu-miR-467g
- mmu-miR-493-3p
- mmu-miR-495-3p
- mmu-miR-501-5p
- mmu-miR-503-5p
- mmu-miR-5107-5p
- mmu-miR-511-3p
- mmu-miR-5135
- mmu-miR-539-3p
- mmu-miR-542-3p
- mmu-miR-590-3p
- mmu-miR-599
- mmu-miR-665-3p
- mmu-miR-666-5p
- mmu-miR-669b-5p
- mmu-miR-669c-3p
- mmu-miR-669f-3p
- mmu-miR-669m-3p
- mmu-miR-672-3p
- mmu-miR-6951-3p
- mmu-miR-704
- mmu-miR-7116-3p
- mmu-miR-741-3p
- mmu-miR-758-3p
- mmu-miR-759
- mmu-miR-7b-5p
- mmu-miR-804
- mmu-miR-9-5p
